microRNA set: inward rectifying potassium channel (GO:0008282)
Species: Rattus norvegicus
Database: miEAA, GO Annotations indirect mature

microRNAs (1):
rno-miR-9a-3p
